Organism: Drosophila melanogaster
Source: Alliance of Genome Resources disease annotations
Evidence codes: IEA electronic annotation

Associated genes (47):
- AnxB9 (Annexin B9): implicated via orthology, IEA based on ANXA5 (Hsa)
- Spn88Eb (Serpin 88Eb): marker via orthology, IEA based on AGT (Hsa)
- Idgf6 (Imaginal disc growth factor 6): marker via orthology, IEA based on CHI3L1 (Hsa)
- Cht10 (Chitinase 10): marker via orthology, IEA based on CHI3L1 (Hsa)
- C901 (C901): implicated via orthology, IEA based on NOTCH4 (Hsa)
- Ance-5 (Ance-5): marker via orthology, IEA based on ACE (Hsa)
- Ance-2 (Ance-2): marker via orthology, IEA based on ACE (Hsa)
- Idgf1 (Imaginal disc growth factor 1): marker via orthology, IEA based on CHI3L1 (Hsa)
- babo (baboon): implicated via orthology, IEA based on Tgfbr1 (Mmu)
- Cht9 (Chitinase 9): marker via orthology, IEA based on CHI3L1 (Hsa)
- Spn43Aa (Serpin 43Aa): marker via orthology, IEA based on AGT (Hsa)
- Ance (Angiotensin converting enzyme): marker via orthology, IEA based on ACE (Hsa)
- Pvr (PDGF- and VEGF-receptor related): marker via orthology, IEA based on FLT4 (Hsa), KDR (Hsa)
- Mvl (Malvolio): implicated via orthology, IEA based on SLC11A1 (Hsa)
- Spn38F (Serpin 38F): marker via orthology, IEA based on AGT (Hsa)
- Muc12Ea (Mucin 12Ea): marker via orthology, IEA based on MUC1 (Hsa)
- sm (smooth): implicated via orthology, IEA based on HNRNPL (Hsa)
- Spn47C (Serpin 47C): marker via orthology, IEA based on AGT (Hsa)
- Idgf5 (Imaginal disc growth factor 5): marker via orthology, IEA based on CHI3L1 (Hsa)
- Idgf3 (Imaginal disc growth factor 3): marker via orthology, IEA based on CHI3L1 (Hsa)
- Dsp1 (Dorsal switch protein 1): marker via orthology, IEA based on HMGB1 (Hsa)
- Ance-4 (Ance-4): marker via orthology, IEA based on ACE (Hsa)
- Spn28Db (Serpin 28Db): marker via orthology, IEA based on AGT (Hsa)
- Spn55B (Serpin 55B): marker via orthology, IEA based on AGT (Hsa)
- Spn88Ea (Serpin 88Ea): marker via orthology, IEA based on AGT (Hsa)
- Idgf2 (Imaginal disc growth factor 2): marker via orthology, IEA based on CHI3L1 (Hsa)
- Spn42Dd (Serpin 42Dd): marker via orthology, IEA based on AGT (Hsa)
- kay (kayak): implicated via orthology, IEA based on Fosl2 (Mmu)
- Spn28Da (Serpin 28Da): marker via orthology, IEA based on AGT (Hsa)
- eg (eagle): implicated via orthology, IEA based on ESR1 (Hsa)
- Arpc2 (Actin-related protein 2/3 complex, subunit 2): marker via orthology, IEA based on ARPC2 (Hsa)
- Ets65A (Ets at 65A): implicated via orthology, IEA based on Fli1 (Mmu)
- Ance-3 (Ance-3): marker via orthology, IEA based on ACE (Hsa)
- nec (necrotic): marker via orthology, IEA based on AGT (Hsa)
- Spn28Dc (Serpin 28Dc): marker via orthology, IEA based on SERPINE1 (Hsa)
- Spn53F (Serpin 53F): marker via orthology, IEA based on AGT (Hsa)
- Ets21C (Ets at 21C): implicated via orthology, IEA based on Fli1 (Mmu)
- Idgf4 (Imaginal disc growth factor 4): marker via orthology, IEA based on CHI3L1 (Hsa)
- Muc11A (Mucin 11A): marker via orthology, IEA based on MUC1 (Hsa)
- Spn28F (Serpin 28F): marker via orthology, IEA based on AGT (Hsa)
- Gpxl (Glutathione peroxidase-like): marker via orthology, IEA based on GPX3 (Hsa)
- Spn31A (Serpin 31A): marker via orthology, IEA based on AGT (Hsa)
- stumps (stumps): implicated via orthology, IEA based on BANK1 (Hsa)
- Spn28B (Serpin 28B): marker via orthology, IEA based on AGT (Hsa)
- Cht7 (Chitinase 7): marker via orthology, IEA based on CHI3L1 (Hsa)
- Acer (Angiotensin-converting enzyme-related): marker via orthology, IEA based on ACE (Hsa)
- Spn27A (Serpin 27A): marker via orthology, IEA based on AGT (Hsa), SERPINF2 (Hsa)

Further genes annotated to more specific terms (8):
CtsL2, CtsL3, hop, pll, Tehao, Tl, Toll-9, Top2

Disease: systemic scleroderma
A scleroderma that is characterized by fibrosis (or hardening) of the skin and major organs, as well as vascular alterations, and autoantibodies.
Identifier: DOID:418
Synonyms: progressive scleroderma; progressive systemic sclerosis; scleroderma syndrome; systemic sclerosis
Parent terms: is a scleroderma
Child terms with annotated genes: limited scleroderma (3); diffuse scleroderma (24)
